Organism: Homo sapiens
Source: Enrichr library Achilles fitness
Set type: genes whose shRNA knockdown changes the fitness of a cancer cell line more than in other lines
Resource: http://www.broadinstitute.org/achilles

Fitness increased (62):
- ADK (adenosine kinase)
- AGTRAP (angiotensin II receptor associated protein)
- ALG8 (ALG8 alpha-1,3-glucosyltransferase)
- ANAPC2 (anaphase promoting complex subunit 2)
- APOA5 (apolipoprotein A5)
- AXL (AXL receptor tyrosine kinase)
- BCL2L1 (BCL2 like 1)
- CASP8 (caspase 8)
- CBS (cystathionine beta-synthase)
- CIC (capicua transcriptional repressor)
- CSNK1A1 (casein kinase 1 alpha 1)
- DGKQ (diacylglycerol kinase theta)
- DPYD (dihydropyrimidine dehydrogenase)
- EP300 (EP300 lysine acetyltransferase)
- ETV6 (ETS variant transcription factor 6)
- FMNL1 (formin like 1)
- FOXK2 (forkhead box K2)
- FREM1 (FRAS1 related extracellular matrix 1)
- FXYD7 (FXYD domain containing ion transport regulator 7)
- GFOD1 (Gfo/Idh/MocA-like oxidoreductase domain containing 1)
- HAUS1 (HAUS augmin like complex subunit 1)
- HNF4G (hepatocyte nuclear factor 4 gamma)
- IKBKG (inhibitor of nuclear factor kappa B kinase regulatory subunit gamma)
- KRT3 (keratin 3)
- KRT5 (keratin 5)
- KRT75 (keratin 75)
- MIF (macrophage migration inhibitory factor)
- MYEF2 (myelin expression factor 2)
- MYO3B (myosin IIIB)
- NLK (nemo like kinase)
- NR1H2 (nuclear receptor subfamily 1 group H member 2)
- OR2L3 (olfactory receptor family 2 subfamily L member 3)
- PARP6 (poly(ADP-ribose) polymerase family member 6)
- PDCD1 (programmed cell death 1)
- PFN4 (profilin family member 4)
- PLXNA4 (plexin A4)
- POU4F3 (POU class 4 homeobox 3)
- PPTC7 (protein phosphatase targeting COQ7)
- PSMA7 (proteasome 20S subunit alpha 7)
- PSMC5 (proteasome 26S subunit, ATPase 5)
- PSMD2 (proteasome 26S subunit ubiquitin receptor, non-ATPase 2)
- RAB5B (RAB5B, member RAS oncogene family)
- RABIF (RAB interacting factor)
- RTP1 (receptor transporter protein 1)
- SAFB (scaffold attachment factor B)
- SCAP (SREBF chaperone)
- SCNN1G (sodium channel epithelial 1 subunit gamma)
- SEC22C (SEC22 homolog C, vesicle trafficking protein)
- SLC22A12 (solute carrier family 22 member 12)
- SLC25A12 (solute carrier family 25 member 12)
- SPINK2 (serine peptidase inhibitor Kazal type 2)
- SPINK4 (serine peptidase inhibitor Kazal type 4)
- SRY (sex determining region Y)
- TCF3 (transcription factor 3)
- TNK2 (tyrosine kinase non receptor 2)
- TOMM40 (translocase of outer mitochondrial membrane 40)
- TPO (thyroid peroxidase)
- TRPC3 (transient receptor potential cation channel subfamily C member 3)
- UBE3A (ubiquitin protein ligase E3A)
- UBE3B (ubiquitin protein ligase E3B)
- UGP2 (UDP-glucose pyrophosphorylase 2)
- ZFR (zinc finger RNA binding protein)

Fitness decreased (73):
POP5, MED1, ZNF197, PLAAT1, GLT8D1, MAP3K14, GTPBP3, ZNF79, MED14, THOC7, L3MBTL1, PLSCR4, DLX6, ARL1, MED9, KIF20A, PTGIR, LSM3, CCKBR, BHLHE22, ADGRG6, RAB31, MYL12B, CASP8AP2, EEF1A1,
PPP1R12A, SLC25A4, ACSS1, BIRC5, BTG2, ARID1A, IARS2, MAP4K2, MAD2L1, ATP6V1G2-DDX39B, MTM1, MRPL38, ARPC1B, MYL12A, SOX10, GPS1, BCAR3, TMEM126B, IGFBP5, DCX, UBE2L3, ARHGAP15, SON, KLRC2, IL4,
IFT54, MED12, ZNF579, NAA15, GFUS, VAPA, ATP5MC3, PDE6B, MLEC, DHX16, FAS, MAN2B2, UBC, KRT1, MYH9, GRHL2, SMC1A, STRN, CLNS1A, STX19, KLF5, DDX39B, GSK3B

Gene set: BXPC3-pancreas
